15171711-Table4
Homo sapiens, Harmonizome dataset GeneSigDB Published Gene Signatures

Study: PMID:15171711
Link: http://genesigdb.org/genesigdb/signaturedetail.jsp?signatureId=15171711-Table4
Set type: PubMedID
Association: gene-PubMedID associations by PubMedID of publication reporting gene signature
Measurement: association by data aggregation

Genes (18):
- AKAP1 (A-kinase anchoring protein 1)
- BAK1 (BCL2 antagonist/killer 1)
- BLVRB (biliverdin reductase B)
- CLDN4 (claudin 4)
- CTSD (cathepsin D)
- FAM107B (family with sequence similarity 107 member B)
- FDFT1 (farnesyl-diphosphate farnesyltransferase 1)
- G6PD (glucose-6-phosphate dehydrogenase)
- HMGCR (3-hydroxy-3-methylglutaryl-CoA reductase)
- ITGAE (integrin subunit alpha E)
- ME1 (malic enzyme 1)
- PCK2 (phosphoenolpyruvate carboxykinase 2, mitochondrial)
- PCM1 (pericentriolar material 1)
- RXRA (retinoid X receptor alpha)
- SQLE (squalene epoxidase)
- TKT (transketolase)
- TPD52L1 (TPD52 like 1)
- WARS1 (tryptophanyl-tRNA synthetase 1)
